Bruising susceptibility
Homo sapiens, Human Phenotype Ontology gene annotations

An ecchymosis (bruise) refers to the skin discoloration caused by the escape of blood into the tissues from ruptured blood vessels. This term refers to an abnormally increased susceptibility to bruising. The corresponding phenotypic abnormality is generally elicited on medical history as a report of frequent ecchymoses or bruising without adequate trauma.

Identifier: HP:0000978
Synonyms: Bruisability; Bruise easily; Easy bruisability; Easy bruising
Parent terms: is a Subcutaneous hemorrhage

Genes with this phenotype in their diseases (190):
- TPM4: Autosomal dominant macrothrombocytopenia (ORPHA:140957, occasional); bleeding disorder, platelet-type, 25 (OMIM:620486, 3/3)
- EFEMP2: Familial thoracic aortic aneurysm and aortic dissection (ORPHA:91387, occasional)
- FANCE (FA complementation group E): Fanconi anemia complementation group E (OMIM:600901)
- GSN (gelsolin): AGel amyloidosis (ORPHA:85448, frequent)
- LOX: Familial thoracic aortic aneurysm and aortic dissection (ORPHA:91387, occasional)
- SOS2: Noonan syndrome (ORPHA:648, occasional)
- PTPN11: Noonan syndrome (ORPHA:648, occasional); Noonan syndrome 1 (OMIM:163950, 32/56)
- RNU5B-1: neurodevelopmental disorder with seizures and joint laxity (OMIM:621302, 1/1)
- VKORC1 (vitamin K epoxide reductase complex subunit 1): Hereditary combined deficiency of vitamin K-dependent clotting factors (ORPHA:98434, frequent)
- PML: Acute promyelocytic leukemia (ORPHA:520, frequent)
- OSTM1: Autosomal recessive malignant osteopetrosis (ORPHA:667, occasional)
- TGFBR2: Loeys-Dietz syndrome (ORPHA:60030, occasional); Familial thoracic aortic aneurysm and aortic dissection (ORPHA:91387, occasional)
- MCFD2: Combined deficiency of factor V and factor VIII (ORPHA:35909, frequent)
- THBS2: Ehlers-Danlos syndrome, classic-like, 3 (OMIM:620865, 3/3)
- NABP1: Acute promyelocytic leukemia (ORPHA:520, frequent)
- SMAD3: Aneurysm-osteoarthritis syndrome (ORPHA:284984, frequent); aneurysm-osteoarthritis syndrome (OMIM:613795, 26/78); Loeys-Dietz syndrome (ORPHA:60030, occasional); 1 more
- TGFBR1: Loeys-Dietz syndrome (ORPHA:60030, occasional); Familial thoracic aortic aneurysm and aortic dissection (ORPHA:91387, occasional)
- PRKAR1A: Carney complex (ORPHA:1359, occasional); pigmented nodular adrenocortical disease, primary, 1 (OMIM:610489); Acute promyelocytic leukemia (ORPHA:520, frequent)
- RARA: Acute promyelocytic leukemia (ORPHA:520, frequent)
- MAPK1: Noonan syndrome 13 (OMIM:619087, 1/7)
- HPS3: Hermansky-Pudlak syndrome 3 (OMIM:614072, 1/1)
- TET2: Essential thrombocythemia (ORPHA:3318, occasional)
- TNXB: Classical-like Ehlers-Danlos syndrome type 1 (ORPHA:230839, very frequent); Ehlers-Danlos syndrome due to tenascin-X deficiency (OMIM:606408, 8/8)
- F8: Bleeding disorder in hemophilia A carriers (ORPHA:177926, very frequent); hemophilia A (OMIM:306700, 132/151); Severe hemophilia A (ORPHA:169802, frequent)
- PTPRJ: thrombocytopenia 10 (OMIM:620484, 1/2)
- NTRK1: Hereditary sensory and autonomic neuropathy type 4 (ORPHA:642, occasional)
- CASP10: Autoimmune lymphoproliferative syndrome (ORPHA:3261, frequent)
- C1S: Periodontal Ehlers-Danlos syndrome (ORPHA:75392, very frequent); Ehlers-Danlos syndrome, periodontal type 2 (OMIM:617174, 58/63)
- STXBP2: Familial hemophagocytic lymphohistiocytosis (ORPHA:540, occasional)
- SCARB2: Gaucher disease type 1 (ORPHA:77259, frequent)
- F13A1 (coagulation factor XIII A chain): factor XIII, A subunit, deficiency of (OMIM:613225, 2/2); Congenital factor XIII deficiency (ORPHA:331, frequent)
- CALR (calreticulin): Essential thrombocythemia (ORPHA:3318, occasional)
- HBA2: Alpha-thalassemia-intellectual disability syndrome linked to chromosome 16 (ORPHA:98791, frequent)
- PRDM5: brittle cornea syndrome 2 (OMIM:614170, 4/8); Brittle cornea syndrome (ORPHA:90354, occasional)
- MRAS: Noonan syndrome (ORPHA:648, occasional)
- ACTA2: Familial thoracic aortic aneurysm and aortic dissection (ORPHA:91387, occasional)
- GP1BB: Bernard-Soulier syndrome (ORPHA:274, occasional); Autosomal dominant macrothrombocytopenia (ORPHA:140957, occasional)
- MYH11: Familial thoracic aortic aneurysm and aortic dissection (ORPHA:91387, occasional)
- PLAU: Quebec platelet disorder (OMIM:601709)
- F2: congenital prothrombin deficiency (OMIM:613679)
- STAT5B: Acute promyelocytic leukemia (ORPHA:520, frequent)
- ANKRD26: thrombocytopenia 2 (OMIM:188000, 20/20)
- NR3C1: Cushing disease (ORPHA:96253, frequent)
- KDM1A: Cushing syndrome due to bilateral macronodular adrenocortical disease (ORPHA:189427, frequent)
- RRAS: Noonan syndrome (ORPHA:648, occasional)
- GBA1: Gaucher disease type 1 (ORPHA:77259, frequent)
- F5: Congenital factor V deficiency (ORPHA:326, occasional); congenital factor V deficiency (OMIM:227400)
- CBL: Noonan syndrome (ORPHA:648, occasional)
- F9: hemophilia B (OMIM:306900, 29/31)
- ZBTB16: Acute promyelocytic leukemia (ORPHA:520, frequent)
- COL1A2: Cardiac-valvular Ehlers-Danlos syndrome (ORPHA:230851, frequent); Ehlers-Danlos syndrome, arthrochalasia type, 2 (OMIM:617821); Ehlers-Danlos syndrome, cardiac valvular type (OMIM:225320); 2 more
- AIP: ACTH-secreting pituitary adenoma (OMIM:219090)
- GATA1: thrombocytopenia, X-linked, with or without dyserythropoietic anemia (OMIM:300367); beta-thalassemia-X-linked thrombocytopenia syndrome (OMIM:314050, 3/3)
- BLOC1S3: Hermansky-Pudlak syndrome 8 (OMIM:614077, 2/6)
- MYLK: Familial thoracic aortic aneurysm and aortic dissection (ORPHA:91387, occasional)
- ATRX: Cushing disease (ORPHA:96253, frequent); Alpha-thalassemia-myelodysplastic syndrome (ORPHA:231401, frequent)
- RUNX1: hereditary thrombocytopenia and hematological cancer predisposition syndrome associated with RUNX1 (OMIM:601399)
- FCGR2C: Immune thrombocytopenia (ORPHA:3002, occasional)
- VWF: von Willebrand disease 1 (OMIM:193400, 5/12); von Willebrand disease 2 (OMIM:613554); von Willebrand disease 3 (OMIM:277480)
- COL3A1 (collagen type III alpha 1 chain): polymicrogyria with or without vascular-type Ehlers-Danlos syndrome (OMIM:618343, 1/1); autosomal dominant Ehlers-Danlos syndrome, vascular type (OMIM:130050, 11/11); Vascular Ehlers-Danlos syndrome (ORPHA:286, frequent)
- ARMC5: Cushing syndrome due to bilateral macronodular adrenocortical disease (ORPHA:189427, frequent)
- SH2B3: Essential thrombocythemia (ORPHA:3318, occasional)
- RASGRP2: platelet-type bleeding disorder 18 (OMIM:615888, 3/3)
- NRAS: Noonan syndrome 6 (OMIM:613224, 3/11); Noonan syndrome (ORPHA:648, occasional)
- GGCX: Hereditary combined deficiency of vitamin K-dependent clotting factors (ORPHA:98434, frequent); vitamin K-dependent clotting factors, combined deficiency of, type 1 (OMIM:277450); body skin hyperlaxity due to vitamin K-dependent coagulation factor deficiency (OMIM:610842, 1/1)
- FGB: congenital afibrinogenemia (OMIM:202400, 1/10)
- STX11: Familial hemophagocytic lymphohistiocytosis (ORPHA:540, occasional)
- HPS1: Hermansky-Pudlak syndrome 1 (OMIM:203300, 3/3)
- SLC37A4: Glycogen storage disease due to glucose-6-phosphatase deficiency type Ib (ORPHA:79259, occasional)
- MAP2K1: Noonan syndrome 1 (OMIM:163950, 32/56)
- CLCN7: Autosomal recessive malignant osteopetrosis (ORPHA:667, occasional)
- LZTR1: Noonan syndrome (ORPHA:648, occasional)
- GP9 (glycoprotein IX platelet): Bernard-Soulier syndrome (ORPHA:274, occasional)
- ADAMTSL2: Dermatosparaxis Ehlers-Danlos syndrome (ORPHA:1901, very frequent)
- GFI1B: Autosomal dominant macrothrombocytopenia (ORPHA:140957, occasional); platelet-type bleeding disorder 17 (OMIM:187900, 8/8)
- ADAMTS2: Dermatosparaxis Ehlers-Danlos syndrome (ORPHA:1901, very frequent); Ehlers-Danlos syndrome, dermatosparaxis type (OMIM:225410, 4/4)
- STIM1: Stormorken syndrome (OMIM:185070, 2/6)
- SLC51A: cholestasis, progressive familial intrahepatic, 6 (OMIM:619484, 1/1)
- LMAN1: Combined deficiency of factor V and factor VIII (ORPHA:35909, frequent)
- TBXA2R: bleeding disorder, platelet-type, 13, susceptibility to (OMIM:614009, 1/1)
- BCOR: Acute promyelocytic leukemia (ORPHA:520, frequent)
- ABCC6: Pseudoxanthoma elasticum (ORPHA:758, frequent)
- EFEMP1: cutis laxa, autosomal recessive, type 1d (OMIM:620780, 2/4)
- F10: Congenital factor X deficiency (ORPHA:328, occasional)
- THSD4: Familial thoracic aortic aneurysm and aortic dissection (ORPHA:91387, occasional)
- ATP7B: Wilson disease (ORPHA:905, very frequent)
- DSE: Musculocontractural Ehlers-Danlos syndrome (ORPHA:2953, very frequent)
- IPO8 (importin 8): VISS syndrome (OMIM:619472, 2/7); Loeys-Dietz syndrome (ORPHA:60030, occasional)
- DTNBP1: Hermansky-Pudlak syndrome 7 (OMIM:614076, 1/1)
- MTAP: diaphyseal medullary stenosis-bone malignancy syndrome (OMIM:112250, occasional)
- PYCR1: autosomal recessive cutis laxa type 2B (OMIM:612940, 2/2)
- CHST14: Musculocontractural Ehlers-Danlos syndrome (ORPHA:2953, very frequent); Ehlers-Danlos syndrome, musculocontractural type 1 (OMIM:601776, 6/6)
- TBL1XR1: Acute promyelocytic leukemia (ORPHA:520, frequent)
- SLC2A10: arterial tortuosity syndrome (OMIM:208050)
- USP48: Cushing disease (ORPHA:96253, frequent)
- GATA2: GATA2 deficiency spectrum (ORPHA:228423, frequent)
- PRKG1: Familial thoracic aortic aneurysm and aortic dissection (ORPHA:91387, occasional)
- SERPINF2: Congenital alpha2-antiplasmin deficiency (ORPHA:79, occasional); alpha-2-plasmin inhibitor deficiency (OMIM:262850)
- APOA1 (apolipoprotein A1): (OMIM:620657, 1/1)
- RAF1 (Raf-1 proto-oncogene, serine/threonine kinase): Noonan syndrome (ORPHA:648, occasional)
- RRAS2 (RAS related 2): Noonan syndrome (ORPHA:648, occasional)
- MPL: Essential thrombocythemia (ORPHA:3318, occasional)
- SIK3: spondyloepimetaphyseal dysplasia, Krakow type (OMIM:618162, 2/2)
- FKBP14: Ehlers-Danlos syndrome, kyphoscoliotic type, 2 (OMIM:614557, 3/6); Kyphoscoliotic Ehlers-Danlos syndrome due to FKBP22 deficiency (ORPHA:300179, frequent)
- AMOTL1: craniofaciocardiohepatic syndrome (OMIM:621192, 1/1)
- TRPM7: Autosomal dominant macrothrombocytopenia (ORPHA:140957, occasional)
- B3GALT6: B3GALT6-related spondylodysplastic Ehlers-Danlos syndrome (ORPHA:536467, frequent)
- SLFN14: platelet-type bleeding disorder 20 (OMIM:616913)
- COL1A1: Classical Ehlers-Danlos syndrome (ORPHA:287, occasional); Ehlers-Danlos syndrome, arthrochalasia type (OMIM:130060, 1/1); combined osteogenesis imperfecta and Ehlers-Danlos syndrome 1 (OMIM:619115, 2/2); 2 more
- P2RY12: platelet-type bleeding disorder 8 (OMIM:609821)
- FANCA: Fanconi anemia complementation group A (OMIM:227650)
- JAK2: Polycythemia vera (ORPHA:729, very frequent); Essential thrombocythemia (ORPHA:3318, occasional)
- PRF1: Familial hemophagocytic lymphohistiocytosis (ORPHA:540, occasional)
- COL5A2: Classical Ehlers-Danlos syndrome (ORPHA:287, occasional); Ehlers-Danlos syndrome, classic type, 2 (OMIM:130010)
- ELN (elastin): Familial thoracic aortic aneurysm and aortic dissection (ORPHA:91387, occasional)
- SLC39A13: SLC39A13-related spondylodysplastic Ehlers-Danlos syndrome (ORPHA:157965, very frequent); Ehlers-Danlos syndrome, spondylodysplastic type, 3 (OMIM:612350)
- BLOC1S5: Hermansky-Pudlak syndrome 11 (OMIM:619172, 1/2)
- ATP7A (ATPase copper transporting alpha): occipital horn syndrome (OMIM:304150); Occipital horn syndrome (ORPHA:198, frequent)
- UNC13D: Familial hemophagocytic lymphohistiocytosis (ORPHA:540, occasional)
- ENPP1: Pseudoxanthoma elasticum (ORPHA:758, frequent)
- CREB3L1 (cAMP responsive element binding protein 3 like 1): osteogenesis imperfecta type 16 (OMIM:616229, 1/1)
- PLOD3: bone fragility with contractures, arterial rupture, and deafness (OMIM:612394, 1/1)
- NUMA1: Acute promyelocytic leukemia (ORPHA:520, frequent)
- FGG: congenital afibrinogenemia (OMIM:202400, 1/10)
- TCIRG1: Autosomal recessive malignant osteopetrosis (ORPHA:667, occasional)
- HPS6: Hermansky-Pudlak syndrome 6 (OMIM:614075, 4/6)
- SPRED2: Noonan syndrome 14 (OMIM:619745, 1/4); Noonan syndrome (ORPHA:648, occasional)
- GP6: platelet-type bleeding disorder 11 (OMIM:614201)
- BGN: Meester-Loeys syndrome (OMIM:300989, 1/5)
- IRF2BP2: Acute promyelocytic leukemia (ORPHA:520, frequent)
- PDE11A: pigmented nodular adrenocortical disease, primary, 2 (OMIM:610475); Carney complex (ORPHA:1359, occasional)
- SNX10: Autosomal recessive malignant osteopetrosis (ORPHA:667, occasional)
- FIP1L1: Acute promyelocytic leukemia (ORPHA:520, frequent)
- LYST: Chediak-Higashi syndrome (OMIM:214500); Chédiak-Higashi syndrome (ORPHA:167, frequent); Attenuated Chédiak-Higashi syndrome (ORPHA:352723, very frequent)
- TNFSF11: Autosomal recessive malignant osteopetrosis (ORPHA:667, occasional)
- COL5A1: Classical Ehlers-Danlos syndrome (ORPHA:287, occasional); Ehlers-Danlos syndrome, classic type, 1 (OMIM:130000)
- HPS5: Hermansky-Pudlak syndrome 5 (OMIM:614074, 4/4)
- USP8: Cushing disease (ORPHA:96253, frequent); ACTH-secreting pituitary adenoma (OMIM:219090)
- NPM1: Acute promyelocytic leukemia (ORPHA:520, frequent)
- TUBB1: Autosomal dominant macrothrombocytopenia (ORPHA:140957, occasional)
- ZNF469: Brittle cornea syndrome (ORPHA:90354, occasional)
- GP1BA: Bernard-Soulier syndrome, type A2, autosomal dominant (OMIM:153670); Bernard-Soulier syndrome (ORPHA:274, occasional); Autosomal dominant macrothrombocytopenia (ORPHA:140957, occasional)
- BRAF (B-Raf proto-oncogene, serine/threonine kinase): Cushing disease (ORPHA:96253, frequent); Noonan syndrome (ORPHA:648, occasional); Noonan syndrome 1 (OMIM:163950, 32/56)
- MYH9: macrothrombocytopenia and granulocyte inclusions with or without nephritis or sensorineural hearing loss (OMIM:155100); MYH9-related syndromic thrombocytopenia (ORPHA:182050, frequent)
- EMILIN1 (elastin microfibril interfacer 1): neuronopathy, distal hereditary motor, autosomal dominant 10 (OMIM:620080, 1/3)
- NFIX: Marshall-Smith syndrome (ORPHA:561, frequent)
- TUBA8: Autosomal dominant macrothrombocytopenia (ORPHA:140957, occasional)
- TGFB3: Rienhoff syndrome (OMIM:615582, 4/43); Loeys-Dietz syndrome (ORPHA:60030, occasional); Familial thoracic aortic aneurysm and aortic dissection (ORPHA:91387, occasional)
- TGFB2: Loeys-Dietz syndrome (ORPHA:60030, occasional); Loeys-Dietz syndrome 4 (OMIM:614816, 12/26); Familial thoracic aortic aneurysm and aortic dissection (ORPHA:91387, occasional)
- MFAP5: Familial thoracic aortic aneurysm and aortic dissection (ORPHA:91387, occasional)
- ITGA2B: Glanzmann thrombasthenia (ORPHA:849, frequent); Glanzmann thrombasthenia 1 (OMIM:273800); Autosomal dominant macrothrombocytopenia (ORPHA:140957, occasional)
- KRAS: Noonan syndrome 3 (OMIM:609942, 1/5); Noonan syndrome (ORPHA:648, occasional)
- FLNA: X-linked Ehlers-Danlos syndrome (ORPHA:75497, very frequent)
- FASLG: Autoimmune lymphoproliferative syndrome (ORPHA:3261, frequent)
- FUCA1: fucosidosis (OMIM:230000, 2/2)
- PLOD1: Ehlers-Danlos syndrome, kyphoscoliotic type 1 (OMIM:225400, 2/15); Kyphoscoliotic Ehlers-Danlos syndrome due to lysyl hydroxylase 1 deficiency (ORPHA:1900, very frequent)
- FGA (fibrinogen alpha chain): congenital afibrinogenemia (OMIM:202400, 1/10)
- HBA1: Alpha-thalassemia-intellectual disability syndrome linked to chromosome 16 (ORPHA:98791, frequent)
- FBN1: progeroid and marfanoid aspect-lipodystrophy syndrome (OMIM:616914); Familial thoracic aortic aneurysm and aortic dissection (ORPHA:91387, occasional)
- HPS4: Hermansky-Pudlak syndrome 4 (OMIM:614073, 7/7)
- ETV6: thrombocytopenia 5 (OMIM:616216)
- TNFRSF1A: Tumor necrosis factor receptor 1 associated periodic syndrome (ORPHA:32960, occasional)
- RIT1 (Ras like without CAAX 1): Noonan syndrome (ORPHA:648, occasional)
- TP53: Cushing disease (ORPHA:96253, frequent); Essential thrombocythemia (ORPHA:3318, occasional)
- C1R: Periodontal Ehlers-Danlos syndrome (ORPHA:75392, very frequent); Ehlers-Danlos syndrome, periodontal type 1 (OMIM:130080, 29/31)
- GNE: thrombocytopenia 12 with or without myopathy (OMIM:620757, 9/9)
- FANCC (FA complementation group C): Fanconi anemia complementation group C (OMIM:227645)
- F7: Congenital factor VII deficiency (ORPHA:327, frequent); congenital factor VII deficiency (OMIM:227500, 1/1)
- PLEC: epidermolysis bullosa simplex 5A, Ogna type (OMIM:131950)
- SMAD4 (SMAD family member 4): Familial thoracic aortic aneurysm and aortic dissection (ORPHA:91387, occasional)
- FANCD2: Fanconi anemia complementation group D2 (OMIM:227646)
- ITGB3: Glanzmann thrombasthenia (ORPHA:849, frequent); Autosomal dominant macrothrombocytopenia (ORPHA:140957, occasional); Glanzmann thrombasthenia 2 (OMIM:619267, 11/11)
- WAS: Wiskott-Aldrich syndrome (ORPHA:906, very frequent); thrombocytopenia 1 (OMIM:313900)
- SMAD2: Loeys-Dietz syndrome 6 (OMIM:619656, 5/9); Loeys-Dietz syndrome (ORPHA:60030, occasional); Familial thoracic aortic aneurysm and aortic dissection (ORPHA:91387, occasional)
- FAS: Autoimmune lymphoproliferative syndrome (ORPHA:3261, frequent)
- AEBP1: Ehlers-Danlos syndrome, classic-like, 2 (OMIM:618000, 6/6); Classical-like Ehlers-Danlos syndrome type 2 (ORPHA:536532, very frequent)
- CDH23 (cadherin related 23): Cushing disease (ORPHA:96253, frequent)
- FOXE3: Familial thoracic aortic aneurysm and aortic dissection (ORPHA:91387, occasional)
- GNAS: ACTH-independent macronodular adrenal hyperplasia 1 (OMIM:219080); Cushing syndrome due to bilateral macronodular adrenocortical disease (ORPHA:189427, frequent)
- MAT2A: Familial thoracic aortic aneurysm and aortic dissection (ORPHA:91387, occasional)
- NBEAL2: gray platelet syndrome (OMIM:139090); Gray platelet syndrome (ORPHA:721, very frequent)
- SOS1: Noonan syndrome (ORPHA:648, occasional); Noonan syndrome 4 (OMIM:610733, 8/38)
- RASA2: Noonan syndrome (ORPHA:648, occasional)
- ANO6: Scott syndrome (ORPHA:806, frequent)
- F13B: Congenital factor XIII deficiency (ORPHA:331, frequent); factor XIII, b subunit, deficiency of (OMIM:613235)
- HEY2: Familial thoracic aortic aneurysm and aortic dissection (ORPHA:91387, occasional)
- STAT3: Acute promyelocytic leukemia (ORPHA:520, frequent)
- ACTN1: Autosomal dominant macrothrombocytopenia (ORPHA:140957, occasional)
- RIN2: RIN2 syndrome (ORPHA:217335, frequent); RIN2 syndrome (OMIM:613075, 4/4)
- PRKACA: pigmented nodular adrenocortical disease, primary, 4 (OMIM:615830)

Genes in whose patients this phenotype was looked for and not seen (1):
- EMILIN1 : arterial tortuosity-bone fragility syndrome (OMIM:620908, 0/4)
